# mitochondrial DNA repair

Organism: Xenopus tropicalis
Source: Gene Ontology annotations
Aspect: biological process
Evidence codes: IEA electronic annotation

The process of restoring mitochondrial DNA after damage.

Genes annotated directly (3):
- lig3 (ligase III, DNA, ATP-dependent): acts upstream of or within, IEA
- mgme1 (mitochondrial genome maintenance exonuclease 1): acts upstream of or within, IEA
- neurl4 (neuralized E3 ubiquitin protein ligase 4): acts upstream of or within, IEA

Identifier: GO:0043504
Parent terms: is a DNA repair; is a mitochondrial DNA metabolic process
